GO term: meiotic DNA repair synthesis
Species: Macaca mulatta
Database: Gene Ontology annotations
Description: During meiosis, the synthesis of DNA proceeding from the broken 3' single-strand DNA end that uses the homologous intact duplex as the template.
Identifier: GO:0000711
Parent terms: is a DNA synthesis involved in DNA repair; is a meiosis I cell cycle process
Aspect: biological process
Evidence codes: IBA biological aspect of ancestor; IEA electronic annotation

Genes annotated directly (2):
- SPATA22 (spermatogenesis associated 22): involved in, IEA
- SYCP1 (synaptonemal complex protein 1): involved in, IBA
